# purine nucleobase metabolic process

Organism: Bos taurus
Source: Gene Ontology annotations
Aspect: biological process
Evidence codes: IBA biological aspect of ancestor; IEA electronic annotation

The chemical reactions and pathways involving purine nucleobases, one of the two classes of nitrogen-containing ring compounds found in DNA and RNA, which include adenine and guanine.

Genes annotated directly (5):
- A0A3Q1MFA2: involved in, IBA
- PRPS1 (phosphoribosyl pyrophosphate synthetase 1): involved in, IEA
- TTR (transthyretin): involved in, IBA
- UOX (urate oxidase): involved in, IEA
- URAH (urate (hydroxyiso-) hydrolase): involved in, IEA; IBA

Further genes annotated to more specific terms (11):
HPRT1, DPYD, XDH, E1BA06, PPAT, URAD, ADA, GART, LOC510369, GDA, APRT

Identifier: GO:0006144
Synonyms: purine base metabolic process; purine base metabolism
Parent terms: is a nucleobase metabolic process; is a purine-containing compound metabolic process
Child terms with annotated genes: purine nucleobase catabolic process (5); purine nucleobase biosynthetic process (7); adenine metabolic process (2); guanine metabolic process (4); hypoxanthine metabolic process (6); xanthine metabolic process (2)
